Breast MCF-7 BTO:0000093 MDAMB453 R2-2
Homo sapiens, Enrichr library ProteomicsDB 2020

Set type: proteins with high abundance in a cell line or tissue by mass spectrometry
Resource: https://www.proteomicsdb.org/

Genes (317):
ACAT2 ACTB ACTL6A ACTR3 ADAT1 AHDC1 AIMP2 AKR7A3 ALDH4A1 ALDH6A1 ALDH7A1 ALDH9A1 ALDOA ALYREF AMDHD2 ANGEL2 AP1B1 AP3M2 APPBP2 APRT ARCN1 ARFGEF3 ARHGAP39 ARHGAP8 ARRDC1
ASF1B ASNS ATP5F1B ATP5MF ATP5MG ATP6V0D2 ATP9A AZGP1 BARD1 BCAS1 BCL7B BCOR BDH1 BLVRB C8orf82 CA12 CALML5 CAND1 CAPZA1 CAPZA2 CARD10 CARD11 CASZ1 CBFA2T2 CBX6
CD81 CETN2 CFL1 CHCHD1 CKB CLTC COG8 COMT COPS5 CORO1B CSPP1 CSRP1 CYP1B1 DDX1 DHCR7 DHRS7 DNAJA1 DRG1 DSG2 DTD2 DYNLRB1 ECI1 EEF1A2 EEF1B2 EEF2
EIF2S1 EIF6 ELAPOR1 EML1 ENO1 EPC1 EPHX1 EPPK1 ERGIC1 EVI5 EVI5L FAAP100 FAH FAM120C FASN FBP1 FBXO11 FCER1G FH FHOD1 FIS1 FOXA1 G6PC3 G6PD GALE
GALNT6 GAPDH GATA3 GCAT GDI2 GLRX3 GLRX5 GNPNAT1 GNS GOLPH3 GORASP1 GOT1 GPD1L GPI GSPT1 GSR GSTZ1 GTF2H4 GTF2IRD1 HACL2 HIGD2A HIKESHI HNRNPH1 HNRNPK HNRNPL
HNRNPR HSD17B10 HYOU1 IGSF3 ILF2 ISCA1 ISOC1 ITCH ITGB8 KCTD15 KDM6A KIF18A KPNB1 KRT18 KRT2 KRT80 KRT9 LARP6 LATS1 LDAF1 LMTK2 LRWD1 LSM2 LYST MANSC1
MARCHF6 MAST4 MCCC2 MED12 MED9 MIMS2 MLPH MT-CO2 MTCL2 MTX2 MVK NACA NAV2 NAXE NCSTN NDEL1 NDUFA11 NDUFA8 NDUFB9 NDUFS1 NDUFS5 NDUFV1 NHERF2 NPM1 NR2C2AP
NRAS NSMAF NUDT14 NUP43 OLA1 ORMDL3 OSTC PANK3 PAPSS2 PCBP1 PCBP2 PCK2 PCMT1 PDCD2 PDE4DIP PDIA6 PDRG1 PECR PFN1 PFN2 PGP PGRMC1 PHC1 PHC3 PHF12
PHF21A PLXNA2 PLXND1 PNP POLI PPDPF PPFIA3 PPP1R14B PPP1R37 PRPSAP1 PRSS3 PSMA2 PSMA5 PSMB1 PSMB3 PSMC3 PSMC6 PSMG3 PTBP1 PTGES3 PTRH2 PURA QTRT1 RAB1B RAB3A
RAB3IP RAE1 RAPGEF2 RCC1 REST RGL2 RMND1 ROS1 RPE RPL11 RPL12 RPL13A RPL23 RPL3 RPLP0 RPLP1 RPN2 RPS24 RPS4X RPS6KB1 SCAMP1 SDF2L1 SDSL SELENBP1 SENP6
SEPHS2 SF3A1 SFXN1 SHROOM2 SIK2 SLC1A5 SLC33A1 SLC5A6 SNU13 SNX14 SORD SPR SREBF2 ST14 STARD13 STOML2 SUB1 SUSD2 TACSTD2 TAF4 TBX3 TCHH TEFM TFRC TIMM17B
TIMM22 TMED2 TMEM205 TNRC18 TNRC6C TOLLIP TOMM22 TOMM7 TPCN1 TPRKB TPRN TRERF1 TRIM3 TSC22D1 TSEN34 TTC21B TUBAL3 TUBB TUBB3 TUBB4A TYW5 U2AF1 U2AF2 UBA1 UBE2V2
UBQLN4 UFM1 UGDH UQCRC2 USP40 VPS35 VPS37B VPS37C VTA1 WAC XRCC6 YIF1A YWHAQ ZBTB2 ZBTB7B ZDHHC3 ZMIZ1
